Organism: Bos taurus
Source: Gene Ontology annotations
Aspect: biological process
Evidence codes: IEA electronic annotation; ISS sequence or structural similarity

Genes annotated directly (1):
- CLEC12B (C-type lectin domain family 12 member B): involved in, ISS

Genes annotated directly: involved in, IEA (4):
WNT5A, OR51E2, FAP, TBX2

GO term: melanocyte proliferation
The multiplication or reproduction of melanocytes, resulting in the expansion of a cell population. A melanocyte is a pigment cell derived from the neural crest. It contains melanin-filled pigment granules, which give a brown to black appearance.
Identifier: GO:0097325
Parent terms: is a epithelial cell proliferation
